# pimozide

Organism: Homo sapiens
Source: DSigDB
Evidence: PubChem bioassay activity

Targets (39):
- ABCB1 (ATP binding cassette subfamily B member 1)
- ADRB2 (adrenoceptor beta 2)
- APAF1 (apoptotic peptidase activating factor 1)
- AR (androgen receptor): Potency 13.8006 uM; AR Potency (uM) 23.4203 uM
- ATAD5 (ATPase family AAA domain containing 5): Potency 11.5774 uM
- ATXN2 (ataxin 2): Potency 31.6228 uM
- CACNA1H (calcium voltage-gated channel subunit alpha1 H)
- CBX1 (chromobox 1): Potency 35.4813 uM
- CHRM1 (cholinergic receptor muscarinic 1)
- CYP19A1 (cytochrome P450 family 19 subfamily A member 1): Potency 30.6379 uM
- CYP1A2 (cytochrome P450 family 1 subfamily A member 2)
- CYP2C19 (cytochrome P450 family 2 subfamily C member 19): Potency 10.0 uM
- CYP2D6 (cytochrome P450 family 2 subfamily D member 6 (gene/pseudogene)): Potency 3.1623 uM; Potency 10.0 uM
- CYP3A4 (cytochrome P450 family 3 subfamily A member 4): Potency 3.1623 uM; Potency 5.0119 uM
- DRD2 (dopamine receptor D2)
- DRD3 (dopamine receptor D3)
- HIF1A (hypoxia inducible factor 1 subunit alpha): Potency 2.5119 uM; Potency 5.0119 uM
- HTR1A (5-hydroxytryptamine receptor 1A)
- HTR2A (5-hydroxytryptamine receptor 2A)
- IDH1 (isocitrate dehydrogenase (NADP(+)) 1): Potency 16.3601 uM
- IL1B (interleukin 1 beta)
- KCNH2 (potassium voltage-gated channel subfamily H member 2): Potency 0.0562 uM
- MAP4K2 (mitogen-activated protein kinase kinase kinase kinase 2)
- MAPK1 (mitogen-activated protein kinase 1): Potency 25.1189 uM
- MDM2 (MDM2 proto-oncogene)
- MDM4 (MDM4 regulator of p53)
- MMP14 (matrix metallopeptidase 14)
- MPHOSPH8 (M-phase phosphoprotein 8): Potency 22.3872 uM
- MTOR (mechanistic target of rapamycin kinase): Potency 16.4816 uM
- NPSR1 (neuropeptide S receptor 1): Potency 6.3096 uM; Potency 12.5893 uM
- NTSR1 (neurotensin receptor 1)
- PPARD (peroxisome proliferator activated receptor delta): Potency 33.4889 uM
- PPARG (peroxisome proliferator activated receptor gamma): Potency 34.6654 uM
- RXRA (retinoid X receptor alpha): Potency 17.7828 uM
- STK33 (serine/threonine kinase 33)
- TDP1 (tyrosyl-DNA phosphodiesterase 1): Potency 6.6838 uM; Potency 14.581 uM; Potency 25.4789 uM; Potency 32.076 uM
- THPO (thrombopoietin): Potency 10.0 uM
- TP53 (tumor protein p53): Potency 15.8489 uM; Potency 25.1189 uM
- XBP1 (X-box binding protein 1): Absolute IC50 (XBP1) 10.0 uM
